# ZNF730 (zinc finger protein 730)

Organism: Homo sapiens
Source: ChEA3 tissue library, adipose
Content: genes co-expressed with the factor in samples of this tissue

Co-expressed genes (300):
CENPE, WDHD1, KIF15, CENPF, KIF11, CIP2A, POLE2, PARPBP, ZWILCH, FBXO5, TTK, KNL1, NCAPG, RAD54B, PLK4, KIF18A, ASPM, ORC1, DEPDC1, HASPIN, KIF14, BUB1, KIF20B, CCNA2, ATAD2,
DBF4, SKA3, NEIL3, MELK, POLQ, CEP55, CDCA2, TICRR, DTL, MCM4, CENPU, BLM, FANCI, HMMR, RAD51AP1, FANCA, ANLN, KIF23, CDK1, BRCA2, BRIP1, SPAG5, KIF2C, PBK, MCM2,
CENPK, CKAP2L, ERCC6L, MAD2L1, NDC1, MKI67, CIT, SMC2, ZWINT, DLGAP5, BARD1, NUF2, HJURP, BORA, GMPS, SHCBP1, NCAPD2, DHX9, CSE1L, CDC7, EXO1, PRC1, KIFC1, TRIP13, AGPAT5,
C18orf54, GTSE1, SACK1D, CDC6, EME1, ECT2, RAD51, KPNA2, AURKA, CENPA, GINS2, FANCB, TOP2A, CCNB2, RAD54L, CDCA8, NEK2, UBE2T, PIMREG, GPRIN1, RP11-381E24.1, CDC25A, ARHGAP11A, CENPM, TROAP,
KIF4A, MCM10, PPAT, TPX2, HELLS, XRCC5, TCF19, CENPO, PTTG1, SMC4, ZNF887P, KNSTRN, CDCA5, RMI1, ESPL1, UHRF1, SET, CAPRIN1, C4orf46, CKAP2, FIGNL1, ERI1, DIAPH3, RFC5, HAUS6,
ZNF367, RACGAP1, CDCA4, POLR3G, CCT6A, CDT1, CALR, CKS2, TEDC2, E2F8, UBE2C, RRM1, IPO7, DDIAS, RBBP8, MND1, LMNB2, DNMT1, CDC25C, TMPO, CDCA7, SRPK1, SPDL1, PCNA, FOXM1,
DEPDC1B, TK1, LMNB1, PRR11, TUBB3, CKAP5, PI4K2B, RMI2, TMED7, SAMD15, LMAN1, GTF3C4, GAPDH, PRIM1, SACS, TYMS, TOPBP1, SSX2IP, CDC45, RBL1, RIBC2, PKMYT1, FANCG, MSH6, IPO5,
POC1A, BUB1B, YWHAQ, RAD18, TIMELESS, PAQR3, NCS1, INCENP, ZNF300, RECQL, RFWD3, CCDC138, E2F1, KIF24, RALGPS2, LRRC59, PLK1, LIG1, ADAM9, PDIA4, NRAS, PSRC1, RRM2, KIF20A, SRP72,
AC243687.1, CLIC4, CALU, STT3A, FEN1, CCNB1, CDCA7L, SOCS6, HPDL, SLC35F2, CDC20, RUMY2, PSD3, GNG12, STT3B, ZFP69B, GMNN, KDELR2, CLSPN, NUP205, FKTN, RIN1, ASF1B, UBE2S, HS3ST3A1,
DSCC1, TMTC3, MASTL, MSH2, POGLUT3, DCBLD2, RUMY3, SYNJ2, KNTC1, NOC3L, NPM1, GINS1, MSANTD3, G3BP2, RAN, NUSAP1, DPY19L1, SPCS3, XPO1, RASSF8, CENPW, NUDT21, TAF1B, MYBL2, CCDC89,
GSTCD, ADORA2B, MTFR2, HMGB3, HSP90B1, IFNWP19, SMS, CHEK1, NCAPG2, NSF, FAM81A, COPB1, SERBP1, CEP170, MIS18A, MYO1B, CENPH, IFNE, ELOVL4, COPA, EPRS1, NONO, IFT80, CLDN11, TFDP1,
CDC27, PRKDC, FJX1, UGDH, ITGA5, AXL, ZW10, NCAPD3, SUPT16H, ADAMTS14, TWF1, COPB2, ADAM10, RARS1, USP1, SSR3, PRMT6, EDEM3, ACTG1, GNPNAT1, CCNE2, FLNC, MCM6, TUSC3, CHD1L
